female germ-line cyst formation (GO:0048135)
Drosophila melanogaster, FlyEnrichr library GO Biological Process GeneRIF Predicted zscore

Set type: genes predicted for the term from their co-expression with genes already linked to it

Genes (29):
- Akt (Akt kinase)
- cnk (connector enhancer of ksr)
- Cul4 (Cullin 4)
- Dcr-1 (Dicer-1)
- E2f1 (E2F transcription factor 1)
- emb (embargoed)
- Ge-1 (Ge-1)
- hep (hemipterous)
- kuz (kuzbanian)
- Map205 (Microtubule-associated protein 205)
- mei-41 (meiotic 41)
- mld (molting defective)
- mop (myopic)
- msps (mini spindles)
- Nup154 (Nucleoporin 154kD)
- Nup214 (Nucleoporin 214kD)
- Pak3 (Pak3)
- pds5 (precocious dissociation of sisters 5)
- Pi3K92E (Phosphatidylinositol 3-kinase 92E)
- PolH (DNA polymerase eta)
- POSH (Plenty of SH3s)
- rod (rough deal)
- Rok (Rho kinase)
- SMC1 (Structural maintenance of chromosomes 1)
- Spc105R (Spc105-related)
- Sym (Symplekin)
- trr (trithorax-related)
- Vang (Van Gogh)
- wge (winged eye)
